# cuff (cutoff)

Organism: Drosophila melanogaster
Source: TFLink, small- and large-scale evidence

Targets (1065):
14-3-3zeta, 18w, 18w-RA, a, abd-A, Acbp1, AcCoAS, Acsl, Acsl-RA, Act5C, Acyp, AdamTS-A, Adar, Ae2, AGO1, Ak3, Aldh, Aldh-RA, Alh, Alh-RI, Alhambra, Alp12, alpha-Est10, alpha-Man-Ia, AMPdeam,
AMPKalpha, Amun, AnxB10, AnxB11, aop, AOX1, AP-1gamma, Aprt, apt, apt-RB, aralar1, Arc1, Arc2, ArfGAP3, Arms, aru, aru-RA, ash2, ASPP, AstC, Asx, Atg5, atl, ATP8A, Atpalpha,
ATPsynC, AttD, Atu, Atxn7, Axn, B4, bab2, babos, Bacc, bark, bbx, Bcat, BcDNA.GH02712, BcDNA.GH05095, BcDNA.GH06717, be, beta-Man, betaCOP, betaTub56D, betaTub97EF, bi, bip1, blot, blot-RB, blot-RC,
bmm, BNIP3, bnl, boi, boi-RD, bol, bou, brat, brk, bru-3-RA, bru3, btd, Btk, btsz, bun, bves, Bx, by, c11.1, Cad86C, CAH7, CalpA, Cam, cana, CAP,
caps, caup, Ccdc56, Cdc37, ced-6, CG10283, CG10283-RB, CG10365, CG10527, CG10543, CG10543-RC, CG10584, CG10660, CG10854, CG10936, CG11034, CG11069, CG11071-RA, CG11151, CG11352-RD, CG11367, CG11426, CG1146, CG11498, CG11523,
CG11638, CG11638-RA, CG11658, CG11700, CG11779, CG11779-RA, CG11779-RB, CG11883, CG12054, CG12128, CG12128-RA, CG12214-RB, CG12219, CG12224, CG12224-RA, CG12290, CG12730, CG12768, CG12896, CG13004, CG13004-RA, CG13085, CG13198, CG13202, CG13202-RA,
CG13204, CG13252, CG13334, CG13484, CG13506, CG13605, CG13631, CG13667, CG13667-RB, CG13722, CG13897-RA, CG13907, CG13917, CG13921, CG13921-RC, CG14053, CG14053-RA, CG14096, CG14096-RA, CG14223, CG14322, CG14323, CG14324, CG14324-RA, CG14326,
CG14434, CG14450, CG14450-RA, CG14502, CG14656-RA, CG14755-RA, CG14777, CG14778, CG14778-RA, CG14830, CG14830-RA, CG14929-RA, CG14932, CG14932-RB, CG14990, CG14990-RA, CG15107, CG15211, CG1532, CG15404, CG15404-RA, CG15771, CG1648, CG16717, CG1677,
CG16936-RA, CG16953, CG17047, CG17047-RA, CG17328, CG17646, CG17646-RA, CG17667-RB, CG17689-RA, CG17735-RB, CG17786, CG17834, CG17838-RE, CG17838-RF, CG1806, CG18373, CG1888, CG1907, CG1986, CG1998, CG2004, CG2059, CG2201, CG2211, CG2641,
CG2747, CG2865, CG2889, CG2901, CG2930, CG30015, CG30065, CG30089, CG30091, CG30091-RA, CG30105, CG30387-RG, CG30389, CG30492, CG30492-RE, CG3097, CG31038, CG31038-RC, CG31075, CG31121, CG31245, CG31279, CG31279-RB, CG31493, CG31522,
CG31522-RD, CG31626, CG31626-RB, CG31808-RC, CG31809, CG32119, CG32119-RA, CG32264, CG32264-RB, CG32264-RE, CG32264-RF, CG32320, CG32369, CG32425, CG32452, CG32452-RB, CG32512, CG32521-RA, CG32549-RA, CG32626-RD, CG32645, CG32717-RA, CG32782-RC, CG32813, CG32813-RC,
CG32813-RD, CG32813-RE, CG32955, CG33111, CG33144, CG33155, CG33275-RC, CG33298, CG33484-RA, CG33515-RA, CG33523, CG33523-RD, CG33555-RA, CG33647, CG33691-RB, CG33947, CG34021, CG34021-RA, CG34022-RA, CG34033, CG34033-RA, CG34164, CG34252, CG34252-RA, CG34299,
CG34310, CG34339-RB, CG34346-RD, CG34347, CG34352-RA, CG34417, CG34442, CG3719, CG3734, CG3788, CG3842, CG3862, CG3919, CG4174, CG42240, CG42240-RA, CG42258, CG42313-RA, CG42321-RH, CG4238, CG42388-RF, CG42389-RG, CG42507, CG4267, CG42671,
CG42674, CG42709, CG4297, CG43248, CG43658, CG43693, CG43736, CG43796, CG44013, CG44044, CG44245, CG4496, CG45218, CG46306, CG46309, CG46311, CG46385, CG46491, CG4678, CG4733, CG4734, CG4752, CG4970, CG5151, CG5388,
CG5455, CG5541, CG5828, CG5890, CG5946, CG5953, CG5966, CG6040, CG6044, CG6231, CG6287, CG6293, CG6310, CG6424, CG6479, CG6508, CG6574, CG6656, CG6785, CG6847, CG6873, CG7231, CG7271, CG7296, CG7656,
CG7744, CG7755, CG7985, CG8001, CG8004, CG8034, CG8036, CG8086, CG8180, CG8420, CG8441, CG8490, CG8908, CG8929, CG9003, CG9114, CG9171, CG9331, CG9399, CG9480, CG9500, CG9503, CG9547, CG9582, CG9896,
CG9921, CG9932, chas, Chc, CheB38c, CheB42a, cher, CHES-1-like, CHES-1-like-RA, CHES-1-like-RB, chic, chinmo, chrb, Cht2, cib, cic, clu, cnc, comm, CoRest, corto, COX7AL2, cpo, Cpr, Cpsf160,
CrebA, CrebB, croc, crol, crp, Csp, ct, CT19744, ctrip, cwo, CycE, Cyp6v1, D, D2hgdh, Dad, dally, dap, dar1, Daxx, Dek, Dek-RC, Df31, Dgk, Dh44-R2, Dhit,
Diap1, Dic1, did, dikar, disco, disco-r, dl, Dlc90F, dlg1, Dmel\CG30456, dnc, dnr1, Doc2, Dp1, Drice, Dscam1, Dsp1, dsx, dup, dve, Dyro, Dys, E23, E2f1, E5,
ebd1, ec, EcR, Egfr, eIF4A, eIF4E1, eIF4G2, eIF4H2, Eip74EF, Eip75B, Eip93F, elav, elB, Elp6, emc, EMC7, en, eRF1, esg, Exn, eyg, eyg-RA, fand, FASN1, Fatp3,
FER, Fer2LCH, Fhos, Fkbp14, Flo2, Fmr1, fng, Fntb, fog, for, FoxK, foxo, fray, Frl, frtz, fry, fs(1)h, ftz-f1, Fur1, fus, fz, fz2, fz3, fzr, Gadd45,
Galphao, Gbs-70E, gce, gce-RA, gcm, Gdap2, Gdh, Gdi, geko, gem, Gfat2, Ggt-1, gish, glec, Gli, glob1, Glut1, Glut4EF, Glycogenin-RB, Glyp, Gpdh1, Gpo1, grnd, gro, grp,
Gs1, GstD1, GstD3, GstD4, GstE12, GstS1, GstT3, Gyc76C, Gyg, H15, hang, hb, HDAC6, HDAC6-RB, Hel25E, Hers, Hex-A, Hexo2, HmgD, Hmgs, Hmt4-20, Hnf4, hng3, hoe1, hoip,
how, Hph, Hr3, Hr38, Hr39, Hr4, Hrs, Hsc70-3, Hsc70-4, Hsp22, Hsp70Ba, hts, imd, Imp, Indy, Inos, InR, insc, IntS6, inv, Inx2, Inx3, IP3K1, IP3K1-RA, Ip6k,
Iyd, jar, jbug, JhI-21, jim, jing, jog-RB, Jupiter, jvl, kay, Kcmf1, Kdm2, kdn, ken, kirre, kirre-RA, kis, kis-RA, kis-RC, klar, kn, ko, koko-RF, KrT95D, kuz,
l(1)G0320, l(1)G0469, l(3)neo38, lace, Lam, lama, lap, larp, lawc, lbe, lbl, lectin-46Ca, lilli, Lim1, Lime, lin-52, Lk6, LManI, LManII, Lnpk, lola, lolal, Lpin, LpR1, LpR2,
Lsd-2, LSm1, lz, M7BP, mab-21, magu, mam, mamo, mamo-RC, mars, Mct1, MED15, MED8, melt, Men, Mes2, MESR4, MESR4-RB, Mettl3, mfr, MFS10, Mgat2, mgl, mid, mino,
mirr, mkg-p, mld, mld-RA, mlt, Mnr, Mnt, Mob2, Moca-cyp, Mocs1, Moe, mol, moody, mor, MP1, Mrp4, Mrp5, mRpL32, mRpL53, mRpS26, mrt, Msp300, msps, MsrA, mtgo,
mthl1, mthl5, mtTFB1, mub, Muc18B, mura, mura-RC, mwh, Myc, Myd88, myo, MYPT-75D, mys, N, Naglu, Naprt, nclb, nebu, Nedd4, nej, Nek2, neur, Nnf1a, noc, nocte,
Nost, Not1, Not1-RE, nrv1, nrv2, Nt5b, Nt5c, Ntan1, NTPase, nub, nuf, nuf-RB, numb, Nup205, Nup98-96, Oatp74D, oc, ogre, olf186-M, olf413, omd, Or74a, orion, P5CDh1, Paics,
Pal1, Parg, path, Pax, Pax-RF, PCB, PCNA, Pdcd4, Pde11, Pde8, pdgy, Pdk1, pdm3, Pdp1, peb, per, pes, Pez, Pez-RA, Pfrx, Pfrx-RA, Pgk, PGRP-LE, Phae1, Pi3K21B,
pico, Picot, Piezo, Pino, Pka-C1, Pka-R2, pkaap, Pkn, Pld, Plp, plu, pnr, pnt, pod1, DNApol-epsilon-RA, DNApol-epsilon, PolD1, PolE1, Polr1D, Polr2F, PP2A-B'-RC, PP2A-B'-RK, Ppa, prage, PRL-1, Prp16,
Prps, ps, ps-RK, Psc, psq, ptc, Ptp10D, Ptpmeg2, Ptr, Ptx1, Pu, puc, pum, Pur-alpha, Pura, Pvf1, qless, qsm, Rab8, Rab8-RA, Rac2, Rack1, Raf, Rala, RapGAP1,
ras, rau, raw, Rbbp5, Rbp6, rdgB, rdgBbeta, rdx, red, Reg-5, Reph, REPTOR, Rexo5, Rgl, rgn, rgr, rgr-RA, rhea, rhea-RA, rho, Rho1, RhoGAP71E, RhoGAPp190, RhoGEF64C, RhoL,
Rift, RN-tre, RnpS1, ro, Rok, rols, Root, rost, RPA3, RpL10Ab, RpL17, RpL18A, RpL29, RpL37-1, RpL7-like, RpL7A, RpS18, RpS19a, RpS28a, RpS28b, Rtnl1, Rtnl1-RD, rtv, rudhira, S6KL,
Sam-S, Samuel, santa-maria, santa-maria-RA, sbb, Sc2, Sc2-RA, scb, Scsalpha2, scyl, sd, sdt, sdt-RB, Sec61alpha, Sema1a, Sema1b, Sep4-RG, Septin4, sesB, Sesn, Set2, Sf3a2, Sfp26Ad, Sfxn1-3, Sgf29,
sgg, sgl, shep, shn, shn-RC, shot, Shrm, sick, side-II, sima, Sin3A, siz, skd, SKIP, sktl, slgA, sm, smid, smp-30, SMSr, Smyd4-3, sn, SNF4Agamma, Snoo, Snoo-RD,
SNRPG, so, sob, Sod3, sog, soti, Sox14, Spag1, spen, spi, Spn27A, SPoCk, SPoCk-RC, spoon, spri, sprt, Spt20, Sptr, spz, sqz, SREBP, srp, SRPK, SRPK-RA, SRPK-RB,
SRPK-RC, sti, Stt3A, stwl, stx, Sxl, Synj, Syp, T48, tacc, tacc-RA, tacc-RE, TAF1C-like, tai, tai-RA, tal-1A, tal-2A, tal-3A, tal-AA, Tango5, tapas, tara, Tbp, Tdg, Tdrd3,
tefu, Ten-a, Ten-m, Tep2, TER94, Tet, Thd1-RA, Thor, Timp, tio, tkv, tkv-RA, tkv-RC, Tl, Tlk, tlk-RC, Tmem214, Tmhs, tmod, tmod-RA, tmod-RC, Tob, Tollo, tou, Tpst,
Tpt, Traf4, trbl, Treh, Tret1-1, Trf2, Trf4-1, trh, Trl, trmt10a, trn, trn-RA, trol, Trp1, Trp1-RB, tsh, Tsp42Ed, Tsp42Ee, ttk, tud, tws, twz, tyn, UbcE2H, Ubi-p5E,
Ubi-p63E, Ubqn, Ufd1, Ugt302C1, unc-4, unc-5, ush, v, vari, vari-RB, Vha100-2, Vha14-1, Vha16-1, Vha68-2, vir-1, Vps33B, Vps39, Vti1b, wapl, wdb, wech, wit, wnd, wrd, Wsck,
wun, wun2, Xpd, Xpd-RA, Xrp1, yellow-g, yellow-g-RA, yin, yuri, Zasp52, zfh2, ZnT77C, zormin, zpg
